Gene set: GOBP_EMBRYONIC_CRANIAL_SKELETON_MORPHOGENESIS
Species: Homo sapiens
Database: MSigDB 2026.2.Hs, GO biological process
Description: embryonic cranial skeleton morphogenesis
Exact source: GO:0048701

Members (15):
EIF4A3, FGFR2, HOXA1, IRX5, LHX1, MTHFD1, MTHFD1L, NIPBL, PDGFRA, SIX1, TBX1, TFAP2A, TGFBR1, TGFBR2, TWIST1
